# autosomal dominant nonsyndromic deafness 36

Organism: Danio rerio
Source: Alliance of Genome Resources disease annotations
Evidence codes: IEA electronic annotation

An autosomal dominant nonsyndromic deafness that is characterized by postlingual onset with flat or gently downsloping audioprofiles and has material basis in mutation in the TMC1 gene on chromosome 9q21.

Associated genes (1):
- tmc1 (transmembrane channel-like 1): implicated via orthology, IEA based on TMC1 (Hsa), Tmc1 (Mmu)

Identifier: DOID:0110563
Synonyms: autosomal dominant deafness 36; autosomal dominant nonsyndromic hearing loss 36; DFNA36
Parent terms: is a autosomal dominant nonsyndromic deafness
